morphogenesis of embryonic epithelium (GO:0016331)
Caenorhabditis elegans, WormEnrichr library Coexpression Predicted GO Biological Process 2018

Set type: genes predicted for the term from their co-expression with genes already linked to it

Genes (160):
afd-1 ags-3 ain-2 apb-1 aps-2 aqp-2 arl-8 atf-2 atg-3 C17H11.6 C33A11.2 cam-1 cap-1 cbp-1 cdc-14 cdc-25.2 cdc-42 ced-11 ceh-16 ceh-20 ceh-27 ceh-32 ceh-6 cfz-2 chd-3
clec-78 cni-1 cnt-2 coh-1 col-121 crb-1 csk-1 cst-1 cwn-2 cyd-1 daf-1 daf-19 dct-1 dgn-1 dhhc-1 dlg-1 dpy-17 dpy-27 dsh-1 ebax-1 efn-2 efn-4 egl-27 egl-46 elof-1
elt-6 ergi-1 exc-4 exc-9 eya-1 F14B4.1 F25G6.8 F47G4.4 fmi-1 ftt-2 gei-4 gldi-4 goa-1 grdn-1 hbl-1 his-71 his-72 hmg-1.1 hmg-1.2 hmp-1 hmr-1 hpl-1 hrpa-1 hsb-1 hst-3.2
ina-1 jac-1 jmjd-2 jmjd-3.1 kal-1 klc-2 klp-20 ksr-1 ldb-1 let-526 let-60 let-607 lgg-1 lgl-1 lin-17 lin-66 lrch-1 madd-2 madf-2 magi-1 marc-4 mbk-2 mec-8 mel-11 mig-10
mig-13 mig-2 mlc-5 mls-2 mxl-2 nab-1 nfyb-1 nhr-25 nono-1 ntl-2.1 nxt-1 pbrm-1 pha-4 plx-2 pop-1 pros-1 ptp-3 R09E10.5 rab-11.1 rab-28 rabr-1 rap-2 rhgf-2 rho-1 sam-4
sao-1 sax-3 sdn-1 sec-61.B sec-61.G set-16 smp-1 sox-2 spc-1 sup-37 swsn-1 syd-2 syg-2 tam-1 ten-1 tli-1 toca-1 tol-1 trpp-1 tsp-21 ttx-1 unc-101 unc-129 unc-130 unc-5
unc-50 unc-6 unc-84 vab-23 vab-3 W09G3.8 Y48A6B.3 Y57G11C.33 zag-1 zfp-1
